# PMC7547805 F2

Organism: Homo sapiens
Source: Enrichr library PFOCR Pathways 2023
Set type: genes read from a pathway figure of a published paper
Resource: https://pfocr.wikipathways.org/

Genes (13):
- AXL (AXL receptor tyrosine kinase)
- CCN2 (cellular communication network factor 2)
- IGFBP5 (insulin like growth factor binding protein 5)
- IRF3 (interferon regulatory factor 3)
- LATS1 (large tumor suppressor kinase 1)
- LATS2 (large tumor suppressor kinase 2)
- MMP9 (matrix metallopeptidase 9)
- MST1 (macrophage stimulating 1)
- MYC (MYC proto-oncogene, bHLH transcription factor)
- SOX2 (SRY-box transcription factor 2)
- TAFAZZIN (tafazzin, phospholipid-lysophospholipid transacylase)
- TCF4 (transcription factor 4)
- TEAD4 (TEA domain transcription factor 4)

Study: PMC7547805
